Set: reticular formation
Species: Danio rerio
Database: FishEnrichr library Anatomy GeneRIF Predicted zscore
Set type: genes predicted for the term from their co-expression with genes already linked to it

Genes (26):
- cc2d2a (coiled-coil and C2 domain containing 2A)
- diaph2 (diaphanous related formin 2)
- dlx4b (distal-less homeobox 4b)
- draxina (dorsal inhibitory axon guidance protein a)
- ebf2 (EBF transcription factor 2)
- emx3 (empty spiracles homeobox 3)
- fgfrl1b (fibroblast growth factor receptor like 1b)
- gli2b (GLI family zinc finger 2b)
- hmcn2 (hemicentin 2)
- lmx1bb (LIM homeobox transcription factor 1, beta b)
- lrp5 (low density lipoprotein receptor-related protein 5)
- mef2cb (myocyte enhancer factor 2cb)
- mmp15b (matrix metallopeptidase 15b)
- mul2 (mitochondrial E3 ubiquitin protein ligase 2)
- nrarpb (NOTCH regulated ankyrin repeat protein b)
- pax3a (paired box 3a)
- pax7b (paired box 7b)
- pcdh15a (protocadherin-related 15a)
- pomk (protein O-mannose kinase)
- ptprfa (protein tyrosine phosphatase receptor type Fa)
- sim1a (SIM bHLH transcription factor 1a)
- snapc4 (small nuclear RNA activating complex, polypeptide 4)
- spred2b (sprouty related EVH1 domain containing 2b)
- tfap2c (transcription factor AP-2 gamma (activating enhancer binding protein 2 gamma))
- tgfb1a (transforming growth factor, beta 1a)
- vgll4a (vestigial-like family member 4a)
